Organism: Xenopus tropicalis
Source: Gene Ontology annotations
Aspect: biological process
Evidence codes: IEA electronic annotation

Genes annotated directly (1):
- agt (angiotensinogen): acts upstream of or within, IEA

Further genes annotated to more specific terms (5):
- enpep (glutamyl aminopeptidase)
- ren (renin)
- anpep (alanyl aminopeptidase, membrane)
- ace2 (angiotensin converting enzyme 2)
- ace (angiotensin I converting enzyme)

GO term: regulation of systemic arterial blood pressure by renin-angiotensin
The process in which renin-angiotensin modulates the force with which blood passes through the circulatory system.
Identifier: GO:0003081
Synonyms: blood pressure regulation by renin-angiotensin
Parent terms: is a regulation of systemic arterial blood pressure by hormone
Child terms with annotated genes: regulation of systemic arterial blood pressure by circulatory renin-angiotensin (5)
